# Ramond-Elliott neurodevelopmental syndrome

Organism: Caenorhabditis elegans
Source: Alliance of Genome Resources disease annotations
Evidence codes: IEA electronic annotation

An autosomal dominant intellectual developmental disorder characterized by global developmental delay, hypotonia, delayed walking or inability to walk, impaired intellectual development that is usually severe, and poor or absent speech that has material basis in heterozygous mutation in the TRA2B gene on chromosome 3q27.

Associated genes (1):
- rsp-8 (RNA-binding protein;RRM domain-containing protein): implicated via orthology, IEA based on TRA2B (Hsa)

Identifier: DOID:0070715
Parent terms: is a autosomal dominant intellectual developmental disorder
